Sp4 (trans-acting transcription factor 4)
Mus musculus, TFLink, small-scale evidence

Targets (14):
- Cdk5r1 (cyclin dependent kinase 5, regulatory subunit 1): inferred by curator [TRRUST]; PMID 29087512, 11724806
- G6pd2 (glucose-6-phosphate dehydrogenase 2): inferred by curator [TRED]; PMID 17202159
- Gpd2 (glycerol phosphate dehydrogenase 2, mitochondrial): inferred by curator [TRED]; PMID 17202159
- Gria1 (glutamate receptor, ionotropic, AMPA1 (alpha 1)): inferred by curator [TRRUST]; PMID 29087512, 24576410
- Mtch1 (mitochondrial carrier 1): inferred by curator [TRED]; PMID 17202159
- Myh6 (myosin, heavy polypeptide 6, cardiac muscle, alpha): inferred by curator [TRED]; PMID 17202159
- Nrgn (neurogranin): inferred by curator [TRRUST]; PMID 29087512, 21068393
- Pde6b (phosphodiesterase 6B, cGMP, rod receptor, beta polypeptide): inferred by curator [TRRUST]; PMID 15781457, 29087512
- Psap (prosaposin): inferred by curator [TRED]; PMID 17202159
- Ptdss1 (phosphatidylserine synthase 1): inferred by curator [TRRUST]; PMID 29087512, 21068393
- Rho (rhodopsin): inferred by curator [TRRUST]; PMID 15781457, 29087512
- Slc9a2 (solute carrier family 9 (sodium/hydrogen exchanger), member 2): inferred by curator [TRRUST]; PMID 29087512, 11287330; inferred by curator [TRRUST]; inferred by curator [TRED]; PMID 29087512, 11287330, 17202159
- T (brachyury, T-box transcription factor T): inferred by curator [TRED]; PMID 17202159
- Vegfa (vascular endothelial growth factor A): inferred by curator [TRRUST]; PMID 29087512, 15374992
